Organism: Homo sapiens
Source: miEAA, miRBase Seed family mature

microRNAs (1):
hsa-miR-4440

microRNA set: GUCGUGG
